Organism: Xenopus tropicalis
Source: Gene Ontology annotations
Aspect: biological process
Evidence codes: IBA biological aspect of ancestor; ISS sequence or structural similarity

Genes annotated directly (4):
- fmr1 (fragile X messenger ribonucleoprotein 1): acts upstream of or within positive effect, ISS
- tnrc6a (trinucleotide repeat containing 6A): involved in, IBA
- tnrc6b (trinucleotide repeat containing 6B): involved in, IBA
- tnrc6c (trinucleotide repeat containing 6C): involved in, IBA

Further genes annotated to more specific terms (5):
- ago2 (argonaute 2, RISC catalytic component)
- ago3 (argonaute 3, RISC catalytic component)
- ago4 (argonaute 4, RISC catalytic component)
- cnot7 (CCR4-NOT transcription complex subunit 7)
- ddx6 (DEAD-box helicase 6)

GO term: miRNA-mediated post-transcriptional gene silencing
A post-transcriptional gene silencing pathway in which regulatory microRNAs (miRNAs) elicit silencing of specific target genes. miRNAs are endogenous 21-24 nucleotide small RNAs processed from stem-loop RNA precursors (pre-miRNAs). Once incorporated into a RNA-induced silencing complex (RISC), miRNAs can downregulate protein production by either of two posttranscriptional mechanisms: endonucleolytic cleavage of the RNA (often mRNA) or mRNA translational repression, usually accompanied by poly-A tail shortening and subsequent degradation of the mRNA. miRNAs are present in all the animals and in plants, whereas siRNAs are present in lower animals and in plants.
Identifier: GO:0035195
Synonyms: gene silencing by microRNA; gene silencing by miRNA; microRNA-mediated gene silencing
Parent terms: is a regulatory ncRNA-mediated post-transcriptional gene silencing
Child terms with annotated genes: miRNA-mediated gene silencing by inhibition of translation (4); miRNA-mediated gene silencing by mRNA destabilization (2)
